CD4 T cells, Breast
Homo sapiens, singleCellBase

Subtypes: CD4 CD103; CD4 CXCL13; CD4 FOXP3; CD4 IL-7R; CD4 RGCC; CD4 T Cell
Papers: Single-cell profiling of breast cancer T cells reveals a tissue-resident memory subset associated with improved prognosis | Stromal cell diversity associated with immune evasion in Human triple-negative breast cancer
Tissue: Breast

Markers, PMID 29942092 (7):
- ALOX5AP (arachidonate 5-lipoxygenase activating protein)
- ANKRD28 (ankyrin repeat domain 28)
- CKLF (chemokine like factor)
- DAPK2 (death associated protein kinase 2)
- IFNG (interferon gamma)
- IL26 (interleukin 26)
- PDCD1 (programmed cell death 1)

Markers, PMID 29942092 (7):
CD200, CHN1, CPM, GNG4, IGFL2, ITM2A, NR3C1

Markers, PMID 29942092 (8):
BATF, CTLA4, FOXP3, IL2RA, PIM2, RTKN2, TNFRSF18, TNFRSF4

Markers, PMID 29942092 (7):
CD40LG, CD69, DUSP1, FOS, IL7R, JUN, PLAC8

Markers, PMID 29942092 (8):
YPEL5 CREM ANXA1 LM RGCC ZNF331 ZFP36 CXCR4

Markers, PMID 32790115 (3):
- CD4 (CD4 molecule)
- CD40LG (CD40 ligand)
- IL7R (interleukin 7 receptor)
